Organism: Homo sapiens
Source: miEAA, miRPathDB GO Cellular component mature

microRNAs (1):
hsa-miR-142-3p

microRNA set: ESCRT-0 complex
